Perognathus parvus: curated Gene Ontology annotations
Source: UniProt-GOA
Evidence codes: ISS sequence or structural similarity

mitochondrial inner membrane (cellular component, GO:0005743)
- MT-CYB (Cytochrome b): located in, ISS
